fascioliasis
Mus musculus, Alliance of Genome Resources disease annotations

A parasitic helminthiasis infectious disease that involves parasitic infection of the bile ducts of the liver by Fasciola hepatica or Fasciola gigantica. During the acute phase, manifestations include abdominal pain, hepatomegaly, fever, vomiting, diarrhea, urticaria and eosinophilia. Occasionally, infection occurs in intestinal wall, lungs, subcutaneous tissue, and pharyngeal mucosa.

Identifier: DOID:885
Synonyms: Fasciola hepatica infection; infection by Fasciola; liver flukes; sheep liver fluke infection
Parent terms: is a bile duct disease; is a fasciolopsiasis; is a Parasitic Liver Diseases
Evidence codes: IEA electronic annotation

Associated genes (2):
- Glud1 (glutamate dehydrogenase 1): marker via orthology, IEA based on Glud1 (Rno)
- Ctsb (cathepsin B): marker via orthology, IEA based on Ctsb (Rno)
